Relations of Homo sapiens CDC123 in curated interaction databases, through Pathway Commons

CDC123 interacts with ABI1 (BioGRID) [PMID 22939629]; CEP120 (IntAct/BioGRID) [PMID 26638075]; CEP128 (IntAct/BioGRID) [PMID 26638075]; CEP19 (IntAct/BioGRID) [PMID 26638075]; CLTCL1 (BioGRID) [PMID 33961781]; CUL3 (BioGRID) [PMID 35563538]; DNAJB8 (BioGRID) [PMID 33957083]; DNAJC7 (BioGRID) [PMID 33957083]; EGLN3 (BioGRID) [PMID 26972000]; EIF2S2 (IntAct/BioGRID) [PMID 26186194, 28514442, 33961781, 35031321]; EIF2S3 (BioGRID) [PMID 33961781, 35031321, 35271311]; EIF5 (BioGRID) [PMID 35271311]; FCGRT (BioGRID) [PMID 33961781]; FXR1 (IntAct/BioGRID) [PMID 21653829]; HNF4A (BIND) [PMID 14988562]; HRAS (BioGRID) [PMID 30655611]; HSCB (IntAct/BioGRID) [PMID 28380382]; HSPB1 (IntAct/BioGRID) [PMID 25277244]; LRRK2 (IntAct) [PMID 31046837]; MED17 (BioGRID) [PMID 33961781]; NBR1 (BioGRID) [PMID 33545068]; ODF2 (IntAct/BioGRID) [PMID 26638075]; OGT (BioGRID) [PMID 32994395]; PCM1 (IntAct/BioGRID) [PMID 26638075]; PRKN (BioGRID) [PMID 35509820].
CDC123 interacts with RET (BioGRID) [PMID 26638075]; RHOU (BioGRID) [PMID 31871319]; SPRTN (BioGRID) [PMID 33567341]; TPM3 (BioGRID) [PMID 22939629]; TRIM25 (BioGRID) [PMID 29117863]; UBE2M (BioGRID) [PMID 28581483]; USP14 (BioGRID) [PMID 30425250]; UTP6 (BioGRID) [PMID 33961781]; XPO1 (BioGRID) [PMID 26673895]; ZNF512B (BIND/IntAct/BioGRID) [PMID 15231748]; ZPR1 (BioGRID) [PMID 22939629]; ZRANB1 (BioGRID) [PMID 35944360].